Compounds and their targets, DGIdb
Organism: Homo sapiens
Each line gives the genes, then the name.

A2M (PharmGKB); F12 (PharmGKB) -> Enzymes
A2M (binder; ChEMBL) -> TECHNETIUM TC 99M SUCCIMER
AADAT (TTD) -> US10065972, Example 560
AADAT (TTD) -> US8933095, 1
AADAT (TTD) -> US10065972, Example 281
AADAT (TTD) -> US10065972, Example 396
AADAT (TTD) -> US8933095, 18
AADAT (TTD) -> US8933095, 14
AADAT (TTD) -> US8933095, 16
AAK1 (inhibitor; GuideToPharmacology) -> COMPOUND 21B [PMID: 31136173]
AAK1 (inhibitor; GuideToPharmacology) -> BMS-911172
AAK1 (inhibitor; GuideToPharmacology, TTD) -> PILAVAPADIN
ABAT (TTD) -> PYRUVIC ACID
ABAT (TTD) -> CPP -15
ABAT (TTD) -> K-828-AB
ABAT (TTD) -> 4-HYDROXYBENZALDEHYDE
ABAT (TTD); ALDH5A1 (TTD) -> T83193
ABAT (TdgClinicalTrial) -> DP-VPA
ABAT (inhibitor; ChEMBL, GuideToPharmacology, TEND, TTD, TdgClinicalTrial); SLC32A1 (inhibitor; GuideToPharmacology); GABBR1 (TdgClinicalTrial) -> VIGABATRIN
ABAT (inhibitor; GuideToPharmacology); ALDH5A1 (inhibitor; GuideToPharmacology) -> 4-ACRYLOYLPHENOL
ABAT (inhibitor; GuideToPharmacology, TTD) -> CPP-115
ABCA1 (GuideToPharmacology) -> BIHELICAL APOA-I MIMETIC PEPTIDE 5A
ABCA1 (inhibitor; ChEMBL, GuideToPharmacology, TTD); KCNH2 (PharmGKB) -> PROBUCOL
ABCA4 (TTD) -> StarGen
ABCA4 (TdgClinicalTrial) -> STARGEN
ABCB1 (DTC) -> 3-((2-PHENETHYLPHENOXY)METHYL)PYRIDINE
ABCB1 (DTC) -> DIHYDRO-12-HYDROXY-2,2-DIMETHYL-2H,6H-PYRANO[3,2-B]XANTHEN-6-ONE
ABCB1 (DTC) -> PURGIN II
ABCB1 (DTC) -> HETEROCODEINE
ABCB1 (DTC) -> 10-DEACETOXYPACLITAXEL
ABCB1 (DTC) -> GO-Y034
ABCB1 (DTC) -> 7-DEOXYPACLITAXEL
ABCB1 (DTC) -> 3,4-DIHYDROXYXANTHONE
ABCB1 (DTC) -> PERVILLEINE B
ABCB1 (DTC) -> FLAVOKAWAIN A
ABCB1 (DTC) -> MURUCOIDIN V
ABCB1 (DTC) -> PERVILLEINE D
ABCB1 (DTC) -> TAXOL C
ABCB1 (DTC) -> 6-DESOXYCODEINE
ABCB1 (DTC) -> 4-((2-PHENETHYLPHENOXY)METHYL)PYRIDINE
